endodermal cell fate determination
Danio rerio, Gene Ontology annotations

The cell fate determination process in which a cell becomes capable of differentiating autonomously into an endoderm cell regardless of its environment; upon determination, the cell fate cannot be reversed.

Identifier: GO:0007493
Synonyms: endoderm cell fate determination
Parent terms: is a cell fate determination; part of endodermal cell fate commitment
Aspect: biological process
Evidence codes: IDA direct assay

Genes annotated directly (1):
- acvr1ba (activin A receptor type 1Ba): acts upstream of or within, IDA PMID:9651684
